Gene set: tube foot
Species: Homo sapiens
Database: Harmonizome dataset TISSUES Text-mining Tissue Protein Expression Evidence Scores
Description: One of the numerous external, fluid-filled muscular tubes of echinoderms, such as the starfish or sea urchin, serving as organs of locomotion, food handling, and respiration. (BRENDA Tissue and Enzyme Source Ontology, BTO_0001919)
Set type: tissue
Association: protein-tissue associations from automated text-mining of biomedical literature
Measurement: association by text-mining

Genes (21):
PAX6, BTNL2, NPS, OPN4, H2AC20, H2AC18, H2AC19, PAX5, H2AC14, H2AC7, H2AC12, H2AJ, MACROH2A2, H2AC17, H2AB1, H2AB2, H2AZ2, H2AC11, H2AC8, H2AC4, MACROH2A1
